Organism: Homo sapiens
Source: Harmonizome dataset DISEASES Curated Gene-Disease Association Evidence Scores 2025
Set type: disease
Association: gene-disease associations by integrating evidence from manual literature curation
Measurement: association by literature curation

Genes (20):
- ABCC2 (ATP binding cassette subfamily C member 2)
- ABCB4 (ATP binding cassette subfamily B member 4)
- HSD3B7 (hydroxy-delta-5-steroid dehydrogenase, 3 beta- and steroid delta-isomerase 7)
- NR1H4 (nuclear receptor subfamily 1 group H member 4)
- SLC25A13 (solute carrier family 25 member 13)
- AKR1D1 (aldo-keto reductase family 1 member D1)
- ABCB11 (ATP binding cassette subfamily B member 11)
- VPS33B (VPS33B late endosome and lysosome associated)
- MYO5B (myosin VB)
- USP53 (ubiquitin specific peptidase 53)
- TJP2 (tight junction protein 2)
- PSKH1 (protein serine kinase H1)
- SEMA7A (semaphorin 7A (JohnMiltonHagen blood group))
- SLC51A (solute carrier family 51 member A)
- CYP7B1 (cytochrome P450 family 7 subfamily B member 1)
- ZFYVE19 (zinc finger FYVE-type containing 19)
- AMACR (alpha-methylacyl-CoA racemase)
- KIF12 (kinesin family member 12)
- ATP8B1 (ATPase phospholipid transporting 8B1)
- VPS50 (VPS50 subunit of EARP/GARPII complex)

Gene set: Cholestasis
